CD8 T cell effector memory CD45RA, blood pelvis
Homo sapiens, Human Reference Atlas ASCT+B tables

Located in: Blood
Organ: blood pelvis

Gene markers (9):
- CCL5 (C-C motif chemokine ligand 5)
- CD3D (CD3 delta subunit of T-cell receptor complex)
- GNLY (granulysin)
- HOPX (HOP homeobox)
- IFIT3 (interferon induced protein with tetratricopeptide repeats 3)
- KLRD1 (killer cell lectin like receptor D1)
- NKG7 (natural killer cell granule protein 7)
- PRF1 (perforin 1)
- TRAC (T cell receptor alpha constant)

Protein markers (5):
CCR7- CD3+ CD4- CD45RA+ CD8-
